GO term: hydroxypyruvate reductase (NADH) activity
Species: Escherichia coli K-12
Database: Gene Ontology annotations
Description: Catalysis of the reaction: (R)-glycerate + NAD+ = 3-hydroxypyruvate + NADH + H+.
Identifier: GO:0008465
Synonyms: glycerate dehydrogenase (NAD+) activity
Parent terms: is a hydroxypyruvate reductase [NAD(P)H] activity
Aspect: molecular function
Evidence codes: IEA electronic annotation

Genes annotated directly (2):
- ghrA (glyoxylate/hydroxypyruvate reductase A): enables, IEA
- ghrB (glyoxylate reductase): enables, IEA
